# PMC10359548-thorax-2022-219651supp001.pdf-8-Down

Organism: Homo sapiens
Source: Enrichr library Rummagene signatures
Set type: gene sets mined from supplementary tables of open-access papers
Resource: https://rummagene.com/

Labelled down (31):
AIF1L ALDH1A3 AQP5 ATP12A CCN2 CEACAM1 CEACAM5 CEACAM6 CEACAM7 FCGBP KRT15 NDRG2 PDZK1IP1 PRSS8 PSCA PSG1 PSG3 PSG4 PSG6 PSG7 PSG8 PSG9 RPTN S100A14 S100A16
S100A7 S100A7A S100A7P3 TMPRSS2 TRNP1 VSIG2

Study: PMC10359548
